# neurodevelopmental disorder with hypotonia and speech delay

Organism: Saccharomyces cerevisiae S288C
Source: Alliance of Genome Resources disease annotations
Evidence codes: IEA electronic annotation

A syndrome characterized by global developmental delay, impaired intellectual development with poor or absent speech, and fine and gross motor delay that has material basis in heterozygous or compound heterozygous mutation in the EIF4A2 gene on chromosome 3q27.3.

Associated genes (2):
- TIF1 (translation initiation factor eIF4A): implicated via orthology, IEA based on EIF4A2 (Hsa)
- TIF2 (translation initiation factor eIF4A): implicated via orthology, IEA based on EIF4A2 (Hsa)

Identifier: DOID:0070512
Synonyms: NEDHSS; NEURODEVELOPMENTAL DISORDER WITH HYPOTONIA AND SPEECH DELAY, WITH OR WITHOUT SEIZURES
Parent terms: is a autosomal genetic disease; is a epilepsy; is a syndrome; is a Neurodevelopmental Disorders
